Organism: Homo sapiens
Source: Harmonizome dataset GO Biological Process Annotations 2025
Set type: biological process
Association: gene-biological process associations from curated gene annotations
Measurement: association by literature curation

Genes (73):
MFSD2A, SLCO1B1, SLC16A4, SLC10A3, ACSL1, FABP6, ABCC4, ABCB4, SLC6A8, SLCO2B1, NR1H4, RBP1, NHERF1, SLC6A12, PMP2, ABCG2, FABP7, AKR1C1, CD36, SLC6A11, SLC6A13, ATP8B1, SLC27A4, ABCC3, SLC51B,
GOT2, SLC5A6, FABP5, SLC22A13, LYN, CEACAM1, SLC16A8, RIMBP2, CRABP1, SLCO1C1, FABP2, AKR1C4, SLCO1B3-SLCO1B7, SLC16A12, RBP5, SLC51A, FABP4, CRABP2, FABP1, SLC10A4, SLC16A3, UGT1A3, SLC27A5, SLC10A6, ABCC11,
SLC16A1, ABCC2, SLC16A2, FABP12, SLC27A3, SLC10A1, SLC5A8, SLC10A5, ABCB11, SLC10A2, PPARD, SLCO1A2, SLC25A17, TSPO2, SLC5A12, SLC27A1, SLC26A6, LYPLA1, RBP7, SLC16A6, ABCD3, SLC16A9, SLCO1B3

Set: monocarboxylic acid transport
The directed movement of monocarboxylic acids into, out of or within a cell, or between cells, by means of some agent such as a transporter or pore. (Gene Ontology, GO_0015718)
Link: http://amigo.geneontology.org/amigo/term/GO:0015718
